# cytidine to uridine editing

Organism: Homo sapiens
Source: Harmonizome dataset GO Biological Process Annotations 2023
Set type: biological process
Association: gene-biological process associations from curated gene annotations
Measurement: association by literature curation

The conversion of a cytosine residue to uridine in an RNA molecule by deamination. (Gene Ontology, GO_0016554)

Genes (12):
- APOBEC2 (apolipoprotein B mRNA editing enzyme catalytic subunit 2)
- APOBEC1 (apolipoprotein B mRNA editing enzyme catalytic subunit 1)
- APOBEC3D (apolipoprotein B mRNA editing enzyme catalytic subunit 3D)
- A1CF (APOBEC1 complementation factor)
- AICDA (activation induced cytidine deaminase)
- APOBEC3F (apolipoprotein B mRNA editing enzyme catalytic subunit 3F)
- APOBEC3C (apolipoprotein B mRNA editing enzyme catalytic subunit 3C)
- APOBEC3H (apolipoprotein B mRNA editing enzyme catalytic subunit 3H)
- APOBEC3A (apolipoprotein B mRNA editing enzyme catalytic subunit 3A)
- APOBEC3G (apolipoprotein B mRNA editing enzyme catalytic subunit 3G)
- APOBEC3B (apolipoprotein B mRNA editing enzyme catalytic subunit 3B)
- RBM47 (RNA binding motif protein 47)

Link: http://amigo.geneontology.org/amigo/term/GO_0016554
